Organism: Drosophila melanogaster
Source: TFLink, small- and large-scale evidence

Targets (311):
Ac78C, Ac78C-RA, Acn, Acsf2, Adck1, Aef1, alc, alphaCOP, APP-BP1, apt, apt-RB, Art3, Atf3, Atg18a, Atg2, Bap60, barc, bcd, Bdp1, brat, Brf, BubR1, bves, CAH3, CBP,
Cdk12, CenG1A, CG10026, CG10249-RJ, CG10343, CG10353, CG10353-RD, CG10376, CG10413, CG10555, CG10660, CG10747, CG10802, CG10804, CG11151, CG11247, CG11309, CG1142, CG11857, CG12093, CG12214-RB, CG12299, CG12676-RA, CG1275, CG13016,
CG13018, CG13390, CG13390-RA, CG13850, CG13919, CG14434, CG14688-RB, CG14762, CG14762-RA, CG15111, CG15118, CG1602, CG1635, CG17271, CG17294, CG17646, CG17646-RA, CG18549, CG1888, CG2004, CG2246, CG2698, CG2993, CG30051-RC, CG3009,
CG31368, CG31638, CG31789, CG32176, CG32767, CG32767-RB, CG32982, CG34126, CG34126-RB, CG34140, CG3587, CG42353, CG42354, CG42360, CG42361, CG42361-RA, CG42550-RA, CG42671, CG42775-RA, CG43293, CG43295, CG44286, CG4707, CG5131, CG5535,
CG6565, CG6962, CG7071, CG7099, CG7632, CG7841, CG8034, CG8036, CG8079, CG8142, CG8320, CG8389, CG8788, CG8841, CG8892, CG9147, CG9216, CG9399, CG9743, chb, CHMP2B, Chro, Ciao1, cm, cu,
Cyp6u1, D19B, Daxx, Deaf1, Dg, dnc, Dp, DUBAI, Dus2, Dus3, Dyro, ed, ed-RA, eIF2Bbeta, eIF6, Elp5, Epg5, Ercc1, ERR, ey, Fbw5, Fbxl4, Fem-1, Fer1HCH, Fer1HCH-RB,
Fer2LCH, Fhos, Fibp, fok, for, frc, Fsn, fws, Gapdh2, garz, GCS2beta, Gmd, Gorab, Gpi1-RA, Gprk2, gro, Gs2, Hexo2, HmgZ, HPS1, Hrd3, Hs3st-A, Hsp27, Ing5, IntS6,
IntS9, Irbp18, jar, jigr1, JMJD6, jog-RB, Kank, Kmn2, l(2)gd1, l(3)L1231, larp, levy, lqfR, Mad, Mef2, MFS10, Mkk4, Mkp, mlt, Mppe, mRpL23, mRpL34, mRpL41, mRpS10, mRpS23,
Msp300, Mtch, mus301, Muted, myo, MYPT-75D, Nelf-E, Nhe3, ninaG, nord, nord-RA, Nrx-1, Ns2, Nup37, org-1, out, Pal1, PAN3, PAPLA1, Pdrg1, pds5, Pex11, ph-p, Phf5a, Phs,
Phyhd1, pico, PIG-G, PIG-Q, PlexA, plexA-RB, PNPase, Polr2F, Polr2H, POSH, pre-mod(mdg4)-AB, pre-mod(mdg4)-AD, pre-mod(mdg4)-AE, pre-mod(mdg4)-C, pre-mod(mdg4)-E, pre-mod(mdg4)-U, pre-mod(mdg4)-V, pre-mod(mdg4)-W, pre-mod(mdg4)-X, pre-mod(mdg4)-Y, Ptpmeg2, PTPMT1, puml, px, px-RC,
Pyroxd1, RasGAP1, Rbsn-5, Reg-5, Reps, REPTOR, Rgl, Rnp4F, row, RpL14, RpS20, RpS27, RpS3A, Rtnl1, Rtnl1-RD, SAK, sds22, Sec61alpha, SelG, Sesn, Setx, sgll, Shc, shep, shn,
shn-RC, sick, Sin3A, SLIRP2, sloth2, sls, SMC2, sowah, sp3, Src64B, Ssl1, sti, swa, Tcs5, Tina-1, Tmem18, Tob, Top2, mTor, tral, TRAM, Ttc19, TTLL12, U2af50, Ucp4A,
Ufc1, Ufsp1, Ugalt, Unr, Vha100-2, Vha16-5, Vha68-1, wmd, X11L, Z600, zf30C

Transcription factor: Or59b (Odorant receptor 59b)
